# intermediate stratum of r7Lim

Organism: Mus musculus
Source: Enrichr library Allen Brain Atlas
Set type: genes expressed above or below the brain average in a brain structure
Resource: http://www.brain-map.org/

Up-regulated or higher (301):
Ddb2 Itpr3 Nccrp1 ZNF519 Fam111a CMTM2 Tyw2 Tmem62 TAS2R60 Snx8 Lsm3 Abhd11 Atp4b Gpr157 Tbx15 Trip4 Adgre1 Utf1 Syt15 Slc1a7 Mrps22 Fam169a Pyroxd2 Dnajc25 Rps6ka6
Dock8 P2ry2 Letmd1 Myo1a Eif4b Srms Folr2 Vwa2 Prrx2 Scn9a Glra4 Parp16 Edn3 Alkbh4 Gsdme Axin1 Tigd4 Mrpl33 Itga1 Cxcl10 Nek3 G6pc2 Fzd8 Snx20 Pex14
Igsf6 Calcb Wdr5b Synrg Col6a6 Prelid3b Col14a1 Aste1 Rtn2 Alms1 Bbs7 Phf6 Ldlr Gmpr Vac14 Utp6 Naaladl1 Gtf3a Camsap1 Tmed1 Mcc Dnajc1 Samd3 Plg Tsc22d4
Nr2c2ap Evpl Acly Cisd2 Ccr6 Msto1 Galnt12 Msgn1 Irak3 Acrbp Rpap1 Mecom Stambpl1 Tmprss5 Sowahd Pspn Npepl1 Popdc3 Tacr2 Kash5 Cdcp2 Zfp37 Calcr Actbl2 Slc15a5
LOC100505478 Cavin1 Smad6 Gtf3c5 AKR1C3 Syt4 Gpha2 Hal Nsun6 Tnnt2 Mospd1 Or13a1 Stox1 Ppp2r2b Nfe2l2 Tapt1 Lims1 Pik3cg Etv3 Anxa2 Ceacam19 Cidec Cd300lf Gsdmd Khk
Slurp1 Pilrb1 C10ORF2 Gne Or4c3 Urb2 Pak2 C9ORF173 KIAA0430 Dbh Ostc Zfp511 Kat5 Gem Cmtm3 Ccne2 Fance Vars1 Trim72 Exog Krt13 TAS2R1 Dipk1a Tgif2lx1 Thada
Tm2d1 Cdkl4 Serinc4 Zfp654 Dok4 Spata9 Wdfy4 Wnt4 Hmgxb3 Kcna7 Smpx Ninj1 Irgm1 Lats1 Slc9a8 Slc4a8 Pax8 Cmtm4 Aen Rarres1 Lrsam1 Golga4 Angptl6 H3c8 Tirap
Ccs Setbp1 Cabp2 Tyms Abca7 Klhl24 Myc Scaper Cpne1 Tc2n Rgs19 Vsig10l Cdx2 Exosc1 ZNF559-ZNF177 C8ORF74 Dcun1d4 Rfk Kcnj14 Klf1 Mlxipl Anxa4 Lipe Bckdk Nrg4
Xpnpep2 Snip1 Slc11a2 Dcn Bhmt2 Tagln2 Zfp661 Prss37 Mall Rala Dmrta1 Ghrh Rbms1 Reep4 Siah3 HLA-A Sema4a Syt3 Tns1 Ucp1 Tas1r3 Atic Cast Gfi1b Cln8
Ddx60 Smo Cyp7a1 Cnn1 Mrgprd Aanat Ttc9c Myb Hmx1 Tnni3 Tnfsf14 Lss Klhl8 Ppp1r27 Or13g1 Blmh Or4k1 Adam19 Apoa4 Pdilt Fgf21 Trdn Pam16 Slc38a4 Det1
Hcrtr1 Pjvk Gpx2 Trmt11 Mc4r Wnt2b Wnt10b Tnni3k Nipal1 Hnrnpr Mrps21 Fam199x Bcam Ing1 Zfp618 Gbx2 Cd48 Slc35f2 Insl5 Dbp Adam9 Gpr183 Sit1 Krt28 Engase
Hilpda Ufc1 Cd151 Isg15 Caskin2 Kdm5d Mettl15 Nod1 Il7 Mettl14 Hebp2 Prrg1 Lyzl6 MS4A6A Them4 SERPINA3 Cabyr Rtkn2 Spint4 Hars1 Slc13a2 Mvk Dio1 Ghsr Slc44a3
Dnali1

Down-regulated or lower (300):
Plagl1, Cul2, Ect2, Itga11, Cstf3, Cfi, Camk2a, Cyld, Sergef, Kcnf1, Ereg, Bcar3, Cdx1, Srpx2, Fermt1, Fyn, Gpr132, Rad51c, KIAA1324, MRGPRX4, Itm2b, Pdx1, Syt6, Selenow, Adnp2,
Ucma, Sdhc, Egfr, C1ORF95, Rfwd3, Dpy19l3, Rnase13, Smarcc2, Syngap1, Ahsa1, Nhlh2, Tab2, Grk3, Plk5, Bicdl2, Ptk2, Fbxo4, Zp1, St6gal1, Retreg2, Ift38, Mrpl2, KIF4A, Wdr5, Kri1,
Inpp1, Gdpd2, Zc3h10, UGT1A4, Nob1, Cyp11a1, Zdhhc23, Atg13, Eef1g, Nucks1, KIAA1467, Pkm, Fads2, ZNF280B, Rnase9, Tril, Large2, Tpsg1, Erg, Ilk, Bcl9, Sap130, Prrc2a, S100a8, Vtn,
Arfgap2, Hephl1, Nedd8, Fgf3, Cilk1, Calb1, Iffo2, Loxl2, Myo1b, Mtfr1, Il31ra, Grin2b, Chrna9, Tspan15, Parp8, Rpl11, Ttyh1, Lix1, Dolk, Lefty2, Pcdha7, Fuca1, Krt15, Ccnyl1, ZNF644,
ZNF648, Aldob, Rtl6, Rpgr, Shank2, Tgs1, Selenom, Cybb, Ttc8, Cdc6, Or4d6, Anapc16, Frmpd2, P3h3, C2ORF40, Dpep2, Rasd2, Kcnj9, Hacl2, Trpv4, Prrc1, Fam20a, Pum1, Foxh1, Slc1a3,
Gpx8, Hmg20a, Ctsf, Chd3, Kynu, C12ORF73, Macroh2a1, Psmg3, Lztr1, Tram1, Serpinb11, Itm2c, Oxgr1, Clp1, Slc13a5, Snai3, Lrwd1, Otud6a, Enoph1, Sobp, Tmem245, Pank1, Lrit1, Ifitm3, Slc6a1,
Mprip, Tnrc6b, Tubgcp5, Sec61a1, Ednra, Tspyl1, Sh3kbp1, Ubp1, Epor, Cirsr, Ctdsp2, Ano1, ZNF7, Fkbp1a, Dapk1, Rad9b, Btbd7, Vopp1, Rln1, Ces4a, Wdr38, Cdk5r1, Klk10, Angptl4, Kcnk10,
Agbl5, Tef, Ring1, Rsbn1, Myt1l, Ehd2, LOC102288414, Snx33, Srsf6, Wnt2, Pisd, Fbxo25, Hnrnph3, Igfbp4, Grap, Dgat2, Aldh3a2, Lims2, Stxbp4, Csf1r, Rhbdl1, Pdzd4, Pla2g3, Foxj2, Cxcl14,
Col18a1, Sidt2, Mmp14, Tmem236, Dnm1, Ttc13, Snx15, Ugt2a2, C1qc, C19ORF45, Pprc1, Ltbp1, Nr2f2, Ugt2b5, Clk4, Jph2, Zfp664, Flcn, Eif5a, Dnaaf4, Alas1, Tmem212, Mis12, Dntt, Tinagl1,
Cnot3, Naa35, Cyyr1, Galt, Esam, Syne2, Svbp, Armc10, Cga, C1qa, Fam47c, Api5, Kcnk15, Hnrnpl, Gsg1, Utp23, Cdkl3, Nop2, Mpv17l2, Mertk, Trappc9, Eif2ak2, Olah, Nr2f1, Mpped2,
Fcsk, Ccnd2, Eif4ebp1, Klf4, C16ORF91, Airim, Asrgl1, Rbbp7, Cpsf7, Cbx7, Pnpla1, Prrg3, Apip, Gabbr1, Matr3, Nxph3, Acox1, Armc5, Dnajc4, Tafa2, Kif11, Lrrn3, Bhlhe40, Cpxm2, Ccnt1,
Eps8l2, Rflnb, Ctsh, Polr2d, Pank3, Plcl2, Kat2a, As3mt, Pcmtd2, C9ORF152, Spg21, Armc1, Slc23a1, Tafa3, Slc17a9, C7ORF25, Cd209b, Ugt2a1, Slc6a20b, C1ORF54, Twist2, Ednrb, Sspn, Samd11, Ddah1
